# NONHSAG040550

Organism: Homo sapiens
Source: miEAA, NPInter mature

microRNAs (8):
- hsa-miR-199b-5p
- hsa-miR-199a-5p
- hsa-miR-320c
- hsa-miR-144-3p
- hsa-miR-3129-5p
- hsa-miR-320d
- hsa-miR-320b
- hsa-miR-4429
